# Ochoa syndrome ORPHA:2704

Organism: Homo sapiens
Source: Enrichr library Orphanet Augmented 2021
Set type: genes associated with a disease
Resource: http://www.orphadata.org/

Genes (102):
- ZNF814 (zinc finger protein 814)
- MBD5 (methyl-CpG binding domain protein 5)
- RFTN2 (raftlin family member 2)
- PDZD2 (PDZ domain containing 2)
- BAZ2B (bromodomain adjacent to zinc finger domain 2B)
- MDM4 (MDM4 regulator of p53)
- ZNF154 (zinc finger protein 154)
- NTRK3 (neurotrophic receptor tyrosine kinase 3)
- INTU (inturned planar cell polarity protein)
- MAGI2 (membrane associated guanylate kinase, WW and PDZ domain containing 2)
- PPP1R12B (protein phosphatase 1 regulatory subunit 12B)
- NRXN1 (neurexin 1)
- RYR3 (ryanodine receptor 3)
- ADCYAP1R1 (ADCYAP receptor type I)
- NOPCHAP1 (NOP protein chaperone 1)
- MGA (MAX dimerization protein MGA)
- ASB3 (ankyrin repeat and SOCS box containing 3)
- ZNF37BP (zinc finger protein 37B, pseudogene)
- ZNF280D (zinc finger protein 280D)
- ZC3H6 (zinc finger CCCH-type containing 6)
- ZNF793 (zinc finger protein 793)
- ADAMTSL3 (ADAMTS like 3)
- ZNF493 (zinc finger protein 493)
- ARID1B (AT-rich interaction domain 1B)
- MCF2L2 (MCF.2 cell line derived transforming sequence-like 2)
- DMTF1 (cyclin D binding myb like transcription factor 1)
- UBN2 (ubinuclein 2)
- UNC80 (unc-80 subunit of NALCN channel complex)
- FAM228B (family with sequence similarity 228 member B)
- BLTP1 (bridge-like lipid transfer protein family member 1)
- ZNF483 (zinc finger protein 483)
- TTBK2 (tau tubulin kinase 2)
- KCNB1 (potassium voltage-gated channel subfamily B member 1)
- GAN (gigaxonin)
- HERC1 (HECT and RLD domain containing E3 ubiquitin protein ligase family member 1)
- BRWD1 (bromodomain and WD repeat domain containing 1)
- FGF13 (fibroblast growth factor 13)
- PIAS2 (protein inhibitor of activated STAT 2)
- CDKL5 (cyclin dependent kinase like 5)
- FSIP2 (fibrous sheath interacting protein 2)
- TNRC6B (trinucleotide repeat containing adaptor 6B)
- ATXN3 (ataxin 3)
- CACNB2 (calcium voltage-gated channel auxiliary subunit beta 2)
- ZNF519 (zinc finger protein 519)
- FTO (FTO alpha-ketoglutarate dependent dioxygenase)
- PTCHD1 (patched domain containing 1)
- ASPA (aspartoacylase)
- ZNF471 (zinc finger protein 471)
- ZNF431 (zinc finger protein 431)
- STARD9 (StAR related lipid transfer domain containing 9)
- TULP4 (TUB like protein 4)
- PTBP2 (polypyrimidine tract binding protein 2)
- ASH1L (ASH1 like histone lysine methyltransferase)
- ZNF91 (zinc finger protein 91)
- NKTR (natural killer cell triggering receptor)
- HERC2P9 (HERC2 pseudogene 9)
- HIF3A (hypoxia inducible factor 3 subunit alpha)
- HPSE2 (heparanase 2 (inactive))
- MYO9A (myosin IXA)
- ADCY2 (adenylate cyclase 2)
- N4BP2L2 (NEDD4 binding protein 2 like 2)
- KMT2C (lysine methyltransferase 2C)
- RPAP2 (RNA polymerase II associated protein 2)
- ATP1A2 (ATPase Na+/K+ transporting subunit alpha 2)
- SHPRH (SNF2 histone linker PHD RING helicase)
- ZNF891 (zinc finger protein 891)
- VPS13D (vacuolar protein sorting 13 homolog D)
- RGMA (repulsive guidance molecule BMP co-receptor a)
- ARHGAP28 (Rho GTPase activating protein 28)
- ZDHHC15 (zDHHC palmitoyltransferase 15)
- ZNF638 (zinc finger protein 638)
- ZNF506 (zinc finger protein 506)
- ZNF445 (zinc finger protein 445)
- ZNF292 (zinc finger protein 292)
- KANSL1L (KAT8 regulatory NSL complex subunit 1 like)
- SCAI (suppressor of cancer cell invasion)
- FBXL20 (F-box and leucine rich repeat protein 20)
- KIAA1328 (KIAA1328)
- LSAMP (limbic system associated membrane protein)
- WDPCP (WD repeat containing planar cell polarity effector)
- LRIG2 (leucine rich repeats and immunoglobulin like domains 2)
- ZSCAN30 (zinc finger and SCAN domain containing 30)
- PEAK1 (pseudopodium enriched atypical kinase 1)
- KPNA5 (karyopherin subunit alpha 5)
- HACE1 (HECT domain and ankyrin repeat containing E3 ubiquitin protein ligase 1)
- RALGAPA1 (Ral GTPase activating protein catalytic subunit alpha 1)
- SMAD2 (SMAD family member 2)
- ZNF397 (zinc finger protein 397)
- ASTN2 (astrotactin 2)
- LRCH3 (leucine rich repeats and calponin homology domain containing 3)
- ADAM32 (ADAM metallopeptidase domain 32)
- XKR4 (XK related 4)
- CSPG4P12 (chondroitin sulfate proteoglycan 4 pseudogene 12)
- ITIH5 (inter-alpha-trypsin inhibitor heavy chain 5)
- MIPOL1 (mirror-image polydactyly 1)
- TSC1 (TSC complex subunit 1)
- AGO3 (argonaute RISC catalytic component 3)
- CLASP2 (cytoplasmic linker associated protein 2)
- ATP9B (ATPase phospholipid transporting 9B)
- PREX2 (phosphatidylinositol-3,4,5-trisphosphate dependent Rac exchange factor 2)
- ZFP14 (ZFP14 zinc finger protein)
- ZBTB37 (zinc finger and BTB domain containing 37)
